Sotalia fluviatilis: curated Gene Ontology annotations
Source: UniProt-GOA
Evidence codes: ISS sequence or structural similarity

mitochondrial inner membrane (cellular component, GO:0005743)
- MT-CYB (Cytochrome b): located in, ISS
